GO term: 1,3-beta-D-glucan synthase complex
Species: Candida albicans SC5314
Database: Gene Ontology annotations
Description: A protein complex that catalyzes the transfer of a glucose group from UDP-glucose to a (1->3)-beta-D-glucan chain.
Identifier: GO:0000148
Synonyms: (1->3)-beta-glucan synthase complex; 1,3-beta-glucan synthase complex
Parent terms: is a transferase complex
Aspect: cellular component
Evidence codes: IEA electronic annotation

Genes annotated directly (2):
- GSL1 (Gsl1p): part of, IEA
- GSL2 (Gsl2p): part of, IEA
